# USF2 (part 1 of 4)

Organism: Homo sapiens
Source: Harmonizome dataset ENCODE Transcription Factor Targets
Set type: transcription factor
Association: target gene-transcription factor associations by binding of transcription factor near transcription start site of gene
Measurement: transcription factor DNA-binding by ChIP-seq

upstream transcription factor 2, c-fos interacting. This gene encodes a member of the basic helix-loop-helix leucine zipper family, and can function as a cellular transcription factor. The encoded protein can activate transcription through pyrimidine-rich initiator (Inr) elements and E-box motifs. Two transcript variants encoding distinct isoforms have been identified for this gene. [provided by RefSeq, Jul 2008] (NCBI Entrez Gene Database, 7392)

Genes (10912):
PSMD7, MIR4434, LYNX1, FLVCR1, SEC63, NAB2, RASA3, GPR183, RABEPK, NUF2, GTF2A1, GPATCH8, NDEL1, MBD5, HBE1, PCNX4, LYAR, PPP1R12B, ATAD3B, POLR3C, PIGX, NKIRAS2, BANP, IRF2, JMJD7-PLA2G4B,
NOLC1, PLEKHN1, SEL1L3, FBXO4, ACADVL, COX7C, PIGV, CHEK2P2, PTPDC1, ERLEC1, SAG, MAPKAPK3, MRPL30, ENTPD2, RECK, JMJD7, FGGY, CLEC11A, LYPLA1, ETV3, DR1, RBM18, CPLANE1, ELF5, ALOXE3,
C10orf95, LOC283922, FAM216A, PELP1, PET117, ANK1, BCKDK, CD72, LOC100129518, CPLX3, GRM1, COPS7B, C11orf65, MED7, JHY, MIR3684, MINAR1, IL10RB, CACNG1, LOC100506083, NMRK2, PPAT, LAMTOR1, LMLN, KLF14,
RAB1B, HOXC13, LINC00265, ADGRE3, LYPD1, OPRD1, SDHD, MTMR7, CD276, PLEKHH3, PENK, ARHGEF4, NDUFB2, PGM1, LINC00113, PCDH7, PKP2, DENND11, NDUFA13, FIP1L1, IFFO1, CD74, MIR144, LNPK, IDE,
ABHD17C, HIP1, ALDH1A3, GSG1, RASSF7, HILPDA, RASEF, LOC100507577, FAM180B, RICTOR, LINC00313, ABCA3, B3GNT9, KIF15, NDC80, SLEAR, C11orf91, H3C6, BTBD17, NUBP2, MIR2861, MIR4499, PTGER4, POF1B, RLF,
ANAPC1, PPP4R1, CIRBP-AS1, OCIAD1, MRPL4, EDIL3, KRR1, H4C13, API5, CHML, HBP1, RANBP3L, RIOX2, IGFBPL1, BSN, LOC731424, NEFH, IRS2, JAM2, MYO19, ALAS1, FAM86DP, BNIP1, LSM14B, RAD51B,
IBTK, FAM76A, NCAPD3, ALG8, MSX2, LOC100129361, EEF1A1, LIAT1, AFF1, SH3PXD2B, CRELD1, RPS15A, CEP192, MYCL, NDRG3, PTTG1, RPP38, LTN1, MAD1L1, LRP4, HMGN4, ADAT1, GMPS, CXCL12, RNASEH2A,
EPOR, MAZ, JMJD1C, MCMBP, ORAI1, MRPS9, IRF4, CEP295, BCLAF1, CXorf38, DNAJA1, KHDRBS2, ELAPOR2, CRAMP1, IFIT3, GFRA2, CACNB4, GGN, KCNK17, PAK2, PTRH2, BRMS1, RPS11, RABGGTB, FITM2,
DNASE1L2, DUSP3, HEXD, KLHL27, CIAO2B, IP6K2, PIK3R2, IAH1, CCNO, LOC728730, MRPL33, CETN3, CYB5D1, GLP2R, KIF17, ATP5ME, B9D2, LINC00482, CD302, CASC3, CDC25C, LINC01816, CLSTN2, PLEKHG5, BKGD,
MCC, PWWP2B, LIN28B, PRKCZ, KIF11, MIR1914, NDUFB4, EEIG1, RPL19, CDKL3, CENPM, LRRIQ4, NMBR, SERTAD1, ATP5F1E, IDH2, EGR4, DLX5, GDI2, DNAI1, LOC440028, CMPK1, DDOST, EID3, MYLIP,
PIH1D1, SEMA4C, BTAF1, LYPLAL1, GRHPR, GPR150, ADAM15, CD180, EIF4A2, ADAMTS1, GAB1, PSMB7, GTPBP2, LARS1, GPATCH4, APOBEC3C, PHACTR4, RAD51L3-RFFL, MIR4522, ARHGAP29, FUT4, SEC11A, EPN1, CCDC77, PHYHD1,
PRMT2IP, NSDHL, PPP1R3E, CCDC90B, SCARNA12, AGBL3, RAB11FIP3, RPL18A, P2RX7, NHLRC3, DERA, CDKN2B-AS1, PUSL1, RPL13, ATP5PB, ALG5, HNRNPH1, NDE1, MCUB, AVPR2, APP, KCNJ2, PNMA3, RTCA, EVPLL,
IKZF5, RBFA, RASSF8, EIF3D, JMY, SFRP1, MIR589, FAT4, LRRC14, FAAH2, LOC100505622, EXOC8, MC1R, MIR3200, ALDH1A2, HDHD2, ATF7, PRKCI, NUDT13, CAMSAP1, FARP2, ARMC8, RPIA, CTNND2, DBNL,
GLE1, AGO2, DESI1, CHMP4B, PSME3IP1, LOC100505782, PSEN2, MROH8, CFAP206, PUM2, EPHX2, RTBDN, CHPF2, OPN3, PTPRT, S100A6, MIAT, PCMTD2, LOC100506844, NAE1, NRF1, LOXL4, NOC4L, GNAI1, RPS6KA1,
DIPK2A, MYSM1, GPR20, LGALS8-AS1, CNTFR, OS9, DDX11, AIFM2, PEX3, G6PD, CCT3, EPN2, DDX19A, NUP107, MIR23AHG, NUDCD3, NAT8, SLC71A1, ANKRD17, CDT1, IRX1, MYO7A, FBLN7, RHOQ, CDK20,
OPA3, HS3ST2, RAB5IF, BORCS5, C8orf34, RASSF5, LAMP2, MIR4745, PERP, NDUFS8, MCU, PAF1, OLFML2A, SARM1, GPR15LG, PDS5B, MTCL1, LOC100287042, RELN, MIER1, MIR5047, INO80B-WBP1, C10orf71, ILRUN, MIR4727,
GTF2I, FGF11, LOC100507140, ARMCX6, MIR4466, SH3PXD2A, MIR125B2, KRABD4, RPLP2, CNPPD1, MIR4648, RPP25L, QPCT, KCNK1, MAEA, NDRG1, CBFA2T2, CCDC47, POMP, CUEDC1, LAMP1, IREB2, GLRX2, DLX3, BBS1,
COL5A2, BAG2, PLP2, HSF4, LRATD1, GAS2, CYRIB, MIEN1, NDUFAF6, GPS2, MYO5A, GRAMD1A, LOC148413, ISG15, CEP120, ATP5MC2, RIPOR3, EIF3M, CACFD1, CENPS-CORT, DPH6, PGS1, MFAP3L, LDAH, EXPH5,
CHCT1, RPUSD3, RPL36, MIR3661, BIK, BDNF-AS, SIAH1, NECAB3, GABRA5, COPE, C3AR1, MKI67, SENP5, POLR3E, CYSRT1, CACNG3, SDHAF2, MTX3, B3GNT7, PHKG1, MRPL18, ARHGEF26, CUL2, BTBD19, RBBP9,
PHOSPHO2, CCDC17, ANKS1A, DGKE, SHISAL2A, AKAP8L, ITPA, RNF7, DDX23, MAPK3, ATRAID, CYP20A1, CAPRIN1, GET4, RPL23, DNAJB6, IER3IP1, E2F8, GPR75-ASB3, LTO1, FSTL1, KIZ, IFT38, GJB2, RPL7L1,
PSMB6, MTURN, MANBAL, LOC283194, RNF31, FGF10, MIR4453HG, PIMREG, EMP3, HOOK2, RASGRF2, GAPDH, SECISBP2L, PLA2G4C, LRRC61, PTCD1, JAKMIP2, LARP1B, LZTS2, SAP130, CYP24A1, ACCS, FBXO36, BCL2, SEZ6L2,
LGALS9, MACC1, FNDC8, PDIK1L, IGFBP3, AFAP1, RAC3, MIR3620, NPR1, ENOX1, LOC100507462, DNAJC21, NKX2-4, HMOX2, CRLF2, DCUN1D5, DAPK3, GTPBP6, LOC652276, PDIA2, LOC100507557, COPA, FGFBP3, CLDN16, GPR132,
CAV2, ACTBL2, KCNC1, DNAAF4-CCPG1, BMPR1B, CNDP2, SAV1, RASSF3, H3C11, MIR4741, GPR160, DHX9, PRKACB, ANK3, EIF3B, FKBPL, COPB2, MTPAP, GPRASP3, PRICKLE2, LOC344967, ANK2, NIT1, BRME1, PDXK,
PATJ, ITM2B, MIR1226, POLR2A, ACTN1, AURKA, DERL2, SERHL, ATXN1, FAM174A, HOXB3, ARHGEF17, KCNS3, CA14, ADAP1, GOLGA8A, AKT1S1, SAP30BP, CTNS, PARP8, DNAJC10, LRRN1, NOXA1, MED6, FFAR2,
LRFN4, XTBD1, PSD4, LCNL1, SHOC2, L3MBTL4, CES3, RNF216, FOXA1, CHD7, PQBP1, FLJ22184, ALOX12, VCF2, ELOVL7, CLTCL1, MCTS1, ADCYAP1R1, MLLT3, MRPS5, MPC1, LRCH1, CASP3, SELENOH, LPP-AS2,
LOC100630918, CHSY1, LOC389765, DHX8, CCR7, EEFSEC, CCNT2, MORN4, CREB3L2, NTMT1, CACNB2, PHC2, GARIN5B, NDUFB1, MAPK14, NECAB1, MXD1, CRH, MYDGF, SDC3, KEAP1, SASS6, GPATCH1, NMNAT3, BRIX1,
LOC100506801, LOC100499194, HS3ST3B1, SAA3P, INIP, MIR22, GNG4, MIR4678, ATP5IF1, GDAP1L1, GPATCH3, CDK11A, KCTD21, PTPRD, RCVRN, ATP6V1E1, LY75-CD302, ICA1, OAF, DEPDC1B, ATP6V0E1, GH1, KRT15, MIR1258, MIR150,
AAMDC, CCND3, LOC389247, DMTN, LOC374443, HIP1R, DUOXA2, CDC20B, BCKDHB, ENPP5, RMI1, PNO1, PPA2, PGD, IL17RE, C1orf50, EPHB1, ISY1, NRDC, GCA, RAP1GDS1, PPFIBP2, ALDH2, PLD5, H2BC12,
RRN3, GXYLT2, NBEAL1, PRPF4, NKX3-1, EPPIN, DDX10, IL4R, TSPOAP1, ARSG, PYGB, GPR27, TIMM29, AP1S2, GRIA2, FUT1, CLSPN, HPS3, PFKP, BORCS7, CSPP1, LAMA2, LEPROT, KIAA0513, MPHOSPH6,
SLC61A1, PLK4, EPHA7, RPS6KC1, ABCD4, CILP2, RANGAP1, GATB, MIR4757, PSMA1, PPP1R9A, LOC100131496, PITX1, IGF2BP2, ERI1, MIR3196, PTPN4, DAGLA, FRMD4B, IFTAP, CHLSN, CDC45, NAA38, PIK3R5, METTL2A,
NT5C1B-RDH14, HDAC11, RHOV, PIGF, PSMC6, MIR3656, CSTF2, CDH17, DNAAF6, CCDC28B, MIR4256, AGK, NR2F1, C11ORF48, MIR3141, KLHL8, DPY30, MC4R, CIBAR1-DT, PLN, IL1R1, KLHDC8B, NUP54, MAML1, FAM131A,
DTL, CBY3, APLP2, PCIF1, CCDC150, SAMHD1, CEP135, MIR3665, RASGEF1C, FNDC3B, BRWD3, GALNTL6, MRPL14, ADAMTSL2, PIGO, KCNC4, SHTN1, AMBP, CNTNAP5, MAP1LC3C, PROK2, HSD17B14, CCDC59, NUDT1, CARD11,
MRPS2, MIR4426, LIN54, JADE3, ACP6, RTF1, LEKR1, BCL7B, FAM114A2, RPF1, RTKN2, NLRX1, DZIP1, RHBDD2, CSMD1, CYB5A, CEBPB, MIR3194, MAFF, LACTB, CLCF1, FLJ45079, GZMA, MARS2, ANTKMT,
LTA4H, NAGK, MRPS10, CCNL1, B4GALNT3, CPAP, LBX2, DPH1, PRRG4, SHC4, CORO1C, MST1, LYST, MINAR2, SCARNA2, ITGB4, FZD9, POGLUT1, DCTN4, RDM1, ARL5B, DMRT1, CACNA1E, SALL4, MARK2P9,
FAM135A, MRM3, PLBD1, OST4, ATF7IP, SLF1, IRGC, AP5M1, RNF149, HDHD3, MED12, CPNE3, CAMKK2, AQP3, DUSP1, PGBD4, MIR22HG, HNRNPM, FBXL15, MIR614, RIF1, SEC24B-AS1, MRE11, FBXW5, MIEF2,
GRB7, PTK2, PHIP, TSLIG2, ANKRD16, ENO4, FOXK2, CACNG8, NUP133, MIR1180, COQ5, STN1, OSBPL6, RCOR2, BCL11A, BICD1, ATG2B, ADAMTS13, LHFPL6, GRK6, MRPL34, LIPC, CLXN, LOC100128398, LAMTOR5,
PTGR2, MEAF6, PRKG1, MIR4266, NUP35, FTHL17, PIF1, NOP2, LOC285484, MICOS13, C2CD4C, LINC00304, B3GALT5-AS1, SERTAD2, ARL5C, PDZD11, MIR126, SLC12A9, MCM3AP-AS1, CCDC117, BPHL, PPP1R3F, BSDC1, PDK1, HLF,
RAMAC, GOT2, MYOF, GADD45A, TMEM266, CCDC181, ATG101, NAGLU, ATF6B, ADCYAP1, CCDC88C, MYH9, ACSS3, RRAGD, MARCHF2, NPAS2, CRISP2, CEP85L, ELMO3, ABTB2, RAB35, DDT, DGAT1, CDCA3, AGA,
ALPK3, PCYT2, CFAP92, MAPDA, MMP27, OR8G2P, DCDC1, MRPL57, MIR1282, BAZ1A, BBX, RSU1, ATF3, RCOR3, C8orf82, PAQR7, EMC7, PTPRS, FBXW9, SECISBP2, RALY, SCAF8, MIR590, CDC42SE1, LOC100129027,
C1orf216, PRR5-ARHGAP8, CPSF4L, JUNB, LOC100507053, FAAH, GPER1, RSRP1, CD38, FGR, FOXH1, PLPBP, PPP2R3C, ATG2A, GID4, FBH1, KATNA1, ECH1, EFEMP1, IL21R, SARS1, ASB16-AS1, BLOC1S2, CLIC1, BTK,
PIP5KL1, SLC15A3, MIR3648-1, METTL25, MIR338, GPR148, LINC01547, PCDH9, ELK3, MIR3650, CD244, CLASP2, ERICH5, CPXM1, NEK9, RGS22, AZGP1P1, HCRT, RPL38, IK, PRKACA, SGSM1, PDLIM2, BLOC1S5-TXNDC5, FEM1B,
BDP1, PNN, ALDH1L1, DCAF10, CALML4, ITPK1-AS1, ENDOU, MAMSTR, KLK8, SETD5, NHP2, RBM41, PHLDA2, BIRC7, RGP1, GTF3C6, RAD51D, DLX4, NT5C3B, NET1, ACSF3, SENP2, CALHM1, GDAP1, OXNAD1,
POLI, KTI12, RUSF1, NCKAP1, PPP1R8, RIBC1, PTTG1IP, RMRP, PAQR9, MAST2, PPP1R7, MRPL53, DHCR24, ASXL2, POLE3, DHTKD1, FYCO1, PDS5A, BIN2, OMD, DPAGT1, POC1B, METTL23, FAM162A, FAM161B,
NUDCD2, DNASE1, CTDSP1, FAM215A, PAPOLG, RHBDF2, PPP2R5C, ASTL, MIR1908, RNF214, POLR1A, MIR3199-2, CAMKK1, RUNX1, ANKRD18A, SERINC3, RBBP5, SERPINB8, REXO4, HSP90B1, BFAR, ME2, RBX1, IQCH, RAB3IP,
LPCAT4, RETREG1, BCL6, GXYLT1, LYSMD1, ABCA11P, LOC375196, MORN1, LOC100272217, CLMN, LOC284798, RYBP, PTBP1, GRINA, MIR4738, LLPH, CD2, DPY19L2, ARHGAP10, BRF2, RFXAP, PPP1R11, EFNA5, PIK3AP1, HPDL,
MIR2392, C16orf95, HELB, NUBP1, LHX1, IMP3, MOGS, CDK2AP2, PLEKHF1, EMC6, MIR1181, MYCBPAP, MTOR, KAT6B, CCNE2, GTF3A, AP3B1, SKA2, SCN5A, PRKRIP1, PSMB9, PRDM14, MIPOL1, MTFR1L, PPP2R2A,
CCDC39, SCLT1, NXPE2, FNBP1L, CIART, FBXL9P, GNL3L, IMPA2, HERPUD2, ANKRD33, RNF17, BTLA, ARIH2, POLR2E, MIR593, CSNK1A1, RIMKLB, GLO1, SLC66A1, DYNLRB2, BTN2A3P, RNF34, OASL, FMO4, CTSO,
NR0B2, H3C13, MBTPS2, ABHD3, RAB6A, ELOVL2, PLPP6, CLIC2, SEPTIN7P2, OSTC, MND1, FEM1C, EPM2AIP1, CIMIP6, MOSPD1, DNAJB14, GDE1, MAGI2, DSG2, MALT1, PRDM15, GGH, BTBD7, TLCD3A, PGAP3,
PANK2, MOGAT3, GPNMB, KDM2B, RNF130, PHF7, TMEM121B, PIK3CA, RBM23, LOC148709, CABCOCO1, CUEDC2, SHLD2, CEP128, ERCC6L2, KLHL23, DENND1A, MDFIC, NR1H2, ECE2, APC2, EIF4G1, ARFGEF1, MRTFA, HADHB,
PCDHGA1, MRPL38, COA8, NEDD1, NINL, HYAL3, CA7, INSM1, SERF2-C15ORF63, KNTC1, MOSMO, JUND, GSS, ADRB2, EXOSC1, BAX, BAALC-AS2, LINC00472, MAPK7, CSNK1E, MIR1306, DGAT2, RPL22, KCTD14, BCL7C,
PRKAA1, NSG2, CSTPP1, FAM41C, ERF, CHKA, SINHCAF, DQX1, PSMD6, RNF151, DOK1, NTSR1, FAM32A, EIF4A3, PRDM10-DT, NEK11, CREBBP, NCSTN, DMKN, EPG5, MED12L, LRRC43, ADAMTS20, ALG1, GGA3,
SAMD5, CPSF2, RNF207, RPS8, CTSL, HIGD2A, ARMC5, PRLR, RAB28, CCDC71, COL26A1, LOC389332, ABCA7, H6PD, GNPDA2, SATB2, IFIH1, LOC149950, SGPP2, SFXN5, MRPS21, PPFIA4, HTR7, GALK1, RPN1,
CPN2, MTSS2, HEXA-AS1, INPP4B, OCRL, CHTF18, ABHD12, COQ10A, MAX, NFX1, ANAPC11, CEP89, CCN3, CCT2, ARG2, RABL6, PDCD2L, RASSF1, BOD1, KRTDAP, KIAA1671, IRAK3, EXO1, KIN, EIF4E3,
HACL2, PSMD11, KLHL9, SEPTIN3, NAP1L5, PARVB, MGARP, HTRA2, FGD6, PI4K2B, PTGER2, FAN1, RRAGC, C17orf100, MANSC4, JTB, FBXL12, CHD6, LOC90784, CRYGS, C5orf46, CPNE7, GTF2E2, LINC00244, RUBCN,
ATM, COL13A1, RPS6KA6, NXN, CNOT9, CDC23, EFNA2, NPPA-AS1, MIR205HG, GALNT18, PLEKHA6, PRDM8, LINC02909, PCGF1, BTG1, ANKIB1, APMAP, GGT6, IGBP1, RHOA, SEC31B, MON1B, SLC16A3, FNBP1, H2AC25,
COQ8B, MAP6D1, FAM199X, CYP51A1, KAZN, LOC100288911, CHIT1, NNAT, IRF8, DOCK9, DIP2A, INTS5, RWDD4, HPS6, MTRR, GLCE, KCNS2, NACC1, KCNH2, MNX1, FRMD5, H3C10, HNRNPH2, RDH14, RNGTT,
CDA, ACAP2, CARMN, PRKDC, RIMKLA, SPMIP4, MIR3687-1, SH2B2, ELF1, HSBP1, REC114, ERCC6L, KRTAP5-7, KCNG1, EFR3B, ARFGEF3, ABHD2, QRFPR, CCS, MIR4320, R3HDML, HAUS5, PJVK, GTSE1-DT, MIR34B,
PLA2G12A, GRAMD2A, MS4A10, HMBS, ATP6AP1, OIP5, EXOSC4, NR1D1, AMER1, LIG1, LINC00426, DGUOK, H2BC9, SHISA8, NAT9, CWC15, CLCN3, B4GALT3, INPP5F, LIN37, RORB, JAZF1, RFC4, DPP4, PRPF39,
CTSH, ILDR2, RMC1, BMF, LIPA, GRK4, INTS3, CRB3, HNRNPU, MED15, DDX24, OAS2, LOC554223, PTPN7, ATR, FAHD2A, CASKIN1, ECM1, CDR2, CA5BP1, MIR3131, FAM43B, MLLT11, KCNAB2, CSRP2,
CD320, PCDH20, FBXL4, PRORSD1P, KDM1B, EGR3, CD160, OLMALINC, FLJ42393, ELOVL6, LOC284950, CYB561, RALBP1, LRP8, PHF12, KANK2, DDX52, TSLIG3C, KCNA1, PRSS42P, LINC00474, ISOC1, FAM217A, DDX59, NAT10,
SLC71A3P, GPN2, LCE3D, LRRC3, KCND2, POLR2J, FBXL3, COPS9, BTD, ISYNA1, MPZL1, GRK5, MXRA8, GLIS3, REEP4, ISCU, PTCHD1, CNTLN, ADAMTS3, ONECUT1, ACTN2, SLC11A2, OAZ2, RDH5, EAF1,
CFAP263, LIX1L, CCL26, RECQL4, RPS27A, NOB1, KLF13, ETV6, ITPRIPL1, CHCHD2, GP1BA, B3GAT2, PYGO2, SEC22C, MAP4, COL6A4P1, CKB, NDUFAF4, CTBP1-DT, RRAD, CHRD, METTL2B, DAPK1, LONRF3, HOXA5,
SNHG32, RUNX3, CALHM2, NBR2, PAXBP1, ABR, MNMIP1, CLN5, KIF18B, CSTF2T, BPNT2, NFATC2IP, GDF9, GDPGP1, PRDX5, ANKRD28, ATP6V0C, SEC24C, RNF122, NPAP1, FOXI2, ATG16L2, HIVEP2, GTF3C3, RPA2,
SNU13, OPCML, COA1, SANBR, EIF5B, KRTCAP3, GOLT1B, KRTAP21-2, ODAD1, NCAPD2, CCDC169, CCDC50, RBMS2, H4C2, SETD1A, LRRC23, FOXK1, MED29, CHST7, RSL24D1, GLYR1, ARRDC2, POLR1G, KNL1, HDAC3,
ARL4C, GPC3, RNASE9, PSMB10, OR1D2, CD6, IFIT5, HOTAIRM1, CPT1A, ALG11, SIGLEC5, BDH2, DDHD2, HARBI1, ANKRD33B, IRF2BPL, CNGB1, CXorf58, BORCS6, NPHP3-AS1, CCDC162P, CCNB1IP1, ASCC3, CYTH2, L3HYPDH,
CLRN1-AS1, ELMO2, MIR1224, ADAMTS10, BTN2A2, RGS14, ATOSB, LOXL3, PAGE5, IL34, NALF2, GAB2, LRP1B, GPKOW, EIF2AK1, SEC14L1, HLA-DRA, PSMB1, MINDY1, GAS5, LRFN5, GNPTG, CDH1, RPS15, LINC00160,
MIR153-1, C6orf47, RUNDC3B, KICS2, CIDECP1, EPB41L4B, LURAP1, E2F6, HINT1, GEMIN7, OSGEPL1, H1-9P, PPP1R3B, ADORA2A-AS1, MLXIPL, RNF217, PELI3, BCL2L11, DOCK3, NUDT11, GFM2, HMBOX1, ABHD16A, BORCS8-MEF2B, IL17RA,
BUB3, ENO2, INTS8, SFR1, GSTK1, GORAB, DEFB1, GPR156, CCND2, ASB16, LOC100379224, HDGF, MRPL1, CHEK1, CFAP97, CCT4, LRRC24, PCSK1N, CALU, DEPDC4, ISOC2, GSK3B, PIK3C2B, JPH4, ATXN3,
FCSK, ASIC1, ERICH6, ALX1, DOCK4, MYL3, HIVEP1, RBBP6, EIF5A, RNF220, LONP2, NDUFAF5, EXOC3-AS1, MRPL15, ESPL1, NAIF1, HADHA, MFHAS1, GLB1L2, NAA60, SGK1, RELB, CABIN1, LOC644554, HOXB7,
CLRN1, RAB43, EDEM2, NAP1L1, RNASEH2B, MIR3190, PRR11, ERMAP, CEP43, CARD8-AS1, GLUL, CCNG2, C1RL, ASPHD2, LRRC71, NIBAN2, HES1, MIR3180-4, ADGRF4, MKLN1, CENPH, HEBP2, NICOL1, TENT5D, PECR,
MIR3692, HPN, KIAA1191, FOXN1, RPN2, LRTOMT, MIR181C, HAUS1, MANSC1, AMD1, MIR4461, C5orf24, BRCA1, RHEB, PITRM1, MSLN, EI24, CSF1, BRDT, AP5Z1, MIOS, NEFM, PCNA, KLHL25, BRD8,
SCGB1D2, C8G, ERG28, RARG, DET1, CYMP, LEF1, HOXA4, SCIMP, MTMR2, KIF5A, PLCB1, ANXA3, MIR4774, PABPC4, REEP5, CHTF8, SEMA6C, PPARGC1B, C19orf47, GFER, IBA57, PUM3, INTS7, DCAF13,
DNALI1, GAR1, MIR4647, RUSC2, SLC12A7, SEPT5-GP1BB, IL17C, P2RY1, DNPEP, PARP9, KCNK13, CLK2, DNER, RNF10, AP2A2, CENPU, HIBCH, IZUMO2, ACKR2, REG1B, POLR2B, RPA1, NOL4L, MLLT6, ADRM1,
IFT172, PRKAR2A, ADPRS, GRAMD1C, MMACHC, NANOS1, MIR595, NFATC1, EFNB3, ANAPC4, LARP4, NDUFAF7, RPUSD2, FXR2, PAQR5, CELSR3, PIP5K1B, F5, MIR3921, ABCB6, CTNNB1, PMS2P3, RANBP3, APOL6, PDX1,
ICAM2, MON2, LOC730101, PTPMT1, CDH22, TWNK, CNTROB, ARID3A, NEK5, SACK1F, MAP3K8, ORAI2, FGFR3, CD14, DRC3, OSGIN2, PKIG, FBF1, H2BC17, MRPL43, SH3YL1, LSG1, ARFGEF2, IL12RB1, LUZP2,
PCGF5, MITD1, PRPF38B, SDHB, DYRK3, PCDH8, SCYL3, NDST4, GPT, LSM1, FGFRL1, EARS2, ARL2-SNX15, RRP7BP, MUC2, EFNA4, CCDC87, SIRT2, ANO8, SAMTOR, DNAJA3, GNAZ, ABCC2, NFE2L3, DCAF8L2,
SLC49A4, LIMA1, FANCI, HK1, PDZD9, PAQR8, AFMID, HMGB3P1, GEMIN8P4, SCML2, F2R, OSGEP, SDHAF4, GPRC5B, PAFAH1B1, RAB6B, LINC00229, GARRE1, PPIE, PPP3CC, CLDN11, GPI, H2AC15, ASL, CEMIP,
INTS6L, NUDT19, COX11, RNASE11, SCRG1, RHOBTB2, TASOR, GINS4, MIR4710, CARS1, LDHD, ILF2, CCDC186, PTPN6, CLDN22, FXYD7, RDH11, RRP1, RORC, EPB41L4A, ACYP1, MYC, MLNR, BIVM, LOC648987,
DNAJC1, ALG13, COL4A5, COASY, MIR3646, PACSIN3, CHMP6, HAR1A, HMGA1, IL27, LOC100507194, NFKBIA, INTS12, RBP5, ARL1, LDLRAD1, GSTT2, CLPX, PKM, CFAP210, NMB, ABCA12, SDHC, PLAG1, EIF1B,
DKK1, AFG1L, DENND6A, HMOX1, MPST, FGF17, RHOH, LOC100132215, PCED1B, GLTPD2, NT5C1B, LCK, LPA, ADSS1, LRIG1, PTPN12, PGM2L1, RSL1D1, NUMB, FKBP3, C8orf76, PATL1, PORCN, RASSF9, BBS2,
LOC642236, NAPB, MAPK1IP1L, ARHGEF39, DIPK1A, ARHGEF28, MLXIP, GIT1, PTK2B, AQP8, LINC02902, INAVA, MIR1915, BCAR3, FAM50A, MIR21, BCL11B, KCNMB4, CROCC, ITM2C, NDUFA12, EEIG2, CARHSP1, NUDT8, SDCBP2,
GIT2, LOC339803, MIR4801, ANO10, MAPK12, FAM241B, RBPMS, PI4KB, MAP4K3, IRAK4, BMAL2, AP3S1, PLA2G4A, CUL4A, HAGH, HSD17B4, JPX, SCARF2, NSMAF, PPP1R15B, MIR935, PTPN22, MRPL23-AS1, FLJ46066, CEP83,
CPSF4, GMCL1, RPS6KA5, ACD, MPC2, GOLGA3, PALD1, DND1, PPP1R16B, LRRC58, SCNN1A, PCDH10, ASF1B, FBXL19-AS1, CALB2, SEMA3B, KDM4D, SMIM26, CGREF1, SETDB1, NEXMIF, LYRM4, IZUMO4, EEF1AKMT2, COPZ1,
COA7, NR6A1, CFAP57, N4BP2L1, NOP56, MAML2, MMADHC, GPR37, CACNB1, COMMD4, OTUD3, ESPN, ATP6V0E2, GASK1A, ID4, DEPDC1, RPS16, ADAMTS9, PROSER3, DNAJA4, APOBEC3H, SHFL, PCYOX1L, NAGA, CACUL1,
MSRB2, HSD52, SERPINF2, GBA1, CYB561D1, CAP2, LOC100128076, DCAF4, BDNF, PRTFDC1, RDH13, ENDOV, MIA2, CD28, PLEKHD1, MIR4276, ABITRAM, ABCA1, JMJD6, H4C9, AFG3L2, OBI1, PPY, FAM234A, MIRLET7A3,
HOXB6, MGAT4B, PLEKHB2, POLR1D, ENDOG, MIR550A2, KRTAP5-5, ATAD5, DIABLO, FAM13B, TMEM268, RAB8A, HM13, PPP1R37, SLC10A5, AOAH, MLST8, AHCYL2, DDX50, NR5A2, FAM161A, GOLPH3, RBM26-AS1, MIR4677, NPM1,
GUCY2GP, PLK1, RAD18, NRDE2, CLSTN1, CDC42BPG, IPO7, MSANTD3, P2RX6P, PARS2, CASP9, ANKRD36BP2, CYCS, KCTD2, CCDC126, DPYSL5, INHA, DCUN1D4, KCNMB2, CFAP44, RIPPLY2, C2orf69, FDXR, PEBP1, MAPK6,
MICU1, CDH8, B2M, ITGBL1, CLEC14A, LLGL1, GPR139, CEP20, COX20, MED19, MYCBP, TSLIG3A, SESN2, CLDND2, CCDC197, CHST8, GPX7, HERC3, ELAVL3, FBXO5, RCL1, AP4E1, CSF2RBP1, COX6B2, HAPSTR1,
DCTPP1, FREM2, NOXO1, OSMR, IL3RA, SMIM29, NAPEPLD, MELTF-AS1, CCNB2, AP2M1, RHBDD1, SH2D1B, AK5, CTSB, EZH2, KLRC4, ALX4, MIR10B, FICD, SIAH3, ADCY8, PTMA, BOD1L1, KIF16B, KPNA5,
NCDN, NPBWR1, PRKRA, GOLGB1, GORASP2, RBM19, HNRNPF, SESN3, LAT2, SENP3, KIF5B, EFCAB7, PLBD2, PSMA3, MRPL46, CNN1, ARL6IP4, EZH1, MBD4, PAPOLA, LMOD3, FSD1L, POU2F1, MBP, ASAP1,
RUFY2, SAMD9, SLC49A3, CBARP, SIPA1L3, PNMA1, SGK2, GTF3C4, OARD1, PKP4, MYO18B, LIG3, MORN3, ENOPH1, ADIPOR2, RHNO1, LOC100507346, COX10, MRPL55, MIR1207, LHX2, MATN1, ARL4A, MEA1, OR5P3,
DDX31, ASPN, PRRG2, CGN, C18ORF21, NME7, LANCL2, GCNT2, PRR15, MCOLN1, MIR499A, ADD2, ACOX1, CEMP1, ESYT3, CLCN4, EHD4, MTMR9LP, OSTF1, FASTK, NGRN, OIP5-AS1, INSIG2, CYB5R5, BCDIN3D,
PACS1, ANKMY2, RIOK2, PSMG3, ALOX5, ARGLU1, HAGHL, C1QL2, LY6K, MCAT, CYFIP1, MIR3925, NR2E1, ARHGEF7, PARP3, BOK, FOXC1, EPB41, H3C4, DOHH, ERN1, MIR1204, BAMBI, PGAP1, GSK3A,
MESP2, KLHL28, BLOC1S4, COX6B1, PROS1, MANBA, NDUFS1, MROH7, MGAT1, POLR3D, OLFML2B, SHARPIN, NDUFB7, FBXO24, RBM39, SGIP1, RASAL3, FBXL17, NOD2, PLCG1, DIAPH2, PRPF31, GEM, DAW1, GARS1,
ICA1L, NODAL, CAPG, SAMD10, IDNK, RBCK1, LOC646626, GOLM2, CDK8, ATP2A1, TENT5A, MIR4646, MIR4779, PAX6, NKX2-1, COXFA4, RGMA, FUT8, BEX3, PLSCR2, MB21D2, MCRS1, ARHGAP18, RHOB, CDK14,
KCTD16, SCNM1, LOC256880, HELQ, MTREX, GBX2, MIR4306, ABHD6, RANGRF, ISG20, LOC100130880, CBR4, CDKN1A, ATXN10, LPXN, GPR17, FANCL, GOLT1A, SEPSECS, SEH1L, DHX29, PARP15, LINC02875, MIR3621, LRRC73,
ARAP3, L2HGDH, MIR4309, CRIPT, CMC4, LYPLA2, KPNA3, CCDC34, OR13J1, LINC00494, FBXO28, IKBKE, PARP14, ROPN1L, RERG, PCM1, C12orf76, GOLGA4, EIF2B2, CDC34, DDX25, REM2, CHRNA6, NPPC, CASD1,
HMGN2, RPS13, GABBR1, MIR378D2, FAM53A, CLMP, CACNA2D3, KDM1A, APCDD1L, C3orf52, RYR1, TSLIG3B, BICD2, KMT2A, DBNDD2, PHF10, GCOM1, MIS18BP1, BICDL3P, R3HDM1, RNF224, COMMD10, PRPF18, MED25, NAA40,
EP400, FXR1, AFAP1L2, C3orf38, PTEN, METTL13, SDHAP3, ACAT1, CACTIN, SCARF1, FAM193B, HSP90AA1, EVL, RNF128, CEP76, PSAT1, P2RX6, LY6D, KCNN3, MIR638, PER3, MAP3K11, GAS1, CNBD2, PCCA,
LINC02817, LOC283332, FAM78B, EIF4EBP3, NSMCE1, MIR423, LIMCH1, CD1D, CNOT4, MIR33B, QNG1, LOC91450, CPSF7, FGG, CCDC93, RPS21, CHMP4A, PRKAB1, RBM5, DYDC1, MED11, HDLBP, ABCA5, ALDH16A1, GAL3ST4,
GNA12, PYGM, PIAS4, AK3, CEPT1, PPM1D, GLP1R, DDX3X, MIR661, RLIG1, FREY1, MIR1248, PAH, ALDH6A1, NUDT15, GEMIN4, KRT13, CAPN15, ADAMTS14, DHRS1, CCL20, APIP, ALOX15P1, RETREG3, CKMT2,
POGLUT3, KANSL1, SDCCAG8, CAPZA1, POMZP3, SEMA4A, MAGED2, CCND1, ARHGAP45, KPNB1, CCDC88B, MIR4769, NPC1, PTPRH, ROCK1, MAPRE2, QTRT2, METTL21C, PPBPP2, NFKBID, CAGE1, ATP2C2, MLLT10, INPP5A, KHDRBS1,
INO80C, CUTA, CHEK2, DTD2, NIPAL3, AK8, MIR4734, EIF4E1B, ERCC2, BRIP1, NRSN1, ANGPT2, CHAT, PRLH, IFNAR1, CLCC1, POU2F2, EXOC3L1, MTG2, CCDC28A, LOC100128361, ELOVL1, RNF20, IL24, KLHL42,
ICE1, CCDC157, C20orf96, FFAR1, RSPO2, LOC440461, ARPC5, NUDT6, NUDC, PPP1CC, SGTB, ARFRP1, CORO1A, FLYWCH2, ARMC9, PSKH1, RASAL1, ETV2, FAM241A, AKNA, RPL27A, HES3, VPS26C, LTC4S, MC5R,
GINM1, C19orf48P, IPO11, DTWD2, CAPN7, RASIP1, C8orf58, FAM86C1P, OPN5, KLHL20, CBS, GUCA1A, ANKEF1, ODR4, CIB1, CNOT2, MIS18A, SH3GLB2, DOK5, MIR3928, INTS11, FANCD2, NDUFS7, SERPINI1, RPRD1B,
MIR920, ANP32E, RIPOR1, FOSB, LIN9, DPEP3, RAB26, WASHC2C, EMC4, IQUB, KDM4A, H2BC21, CORIN, SCAPER, LOC100130691, NOD1, SASH1, PHAX, ARHGEF26-AS1, NPM2, AGPAT2, PHF19, FXYD4, FOXP1, PLXDC2,
CLNS1A, IQCK, BRI3BP, MFSD12, RLIM, G6PC3, PIM3, MDM2, SENP1, MIR4269, ODC1, OVOL2, EFCAB13, ESR2, HAP1, ATXN7L2, CHGA, H3-3A, RPLP0, PDE7A, BRD4, MTHFR, FZD1, SFMBT2, FAM149B1,
B3GALNT1, MRNIP, PCDHB3, GNGT2, CDCA7L, FMNL3, MIR615, MYBBP1A, RAP1GAP, DNAH10, PTGDS, FCHSD2, ACAP1, CLK4, OR2A14, MTARC2, CLEC2B, CCM2L, LIMK2, LUC7L, LOC102288414, CD58, C15orf62, PRRT2, DCPH1,
H2AC6, DEFB119, FGL2, LOC399815, CENPC, SHMT1, MIR3184, CLINT1, CRABP1, GIMAP5, RALB, KPNA4, HEATR5A, PLD6, CDC42EP2, GNB4, MSH4, MIR4739, FOXF2, ECI2, PCSK9, QTGAL, DYNC1I2, RELT, DGCR8

Link: http://www.ncbi.nlm.nih.gov/gene/7392
